Gene list: Enlarged Adrenal Glands (MP:0000642)
Species: Mus musculus
Database: Enrichr library KOMP2 Mouse Phenotypes 2022
Set type: genes associated with a phenotype
Resource: https://www.mousephenotype.org/

Genes (9):
- Bmerb1 (bMERB domain containing 1)
- Hsd17b4 (hydroxysteroid (17-beta) dehydrogenase 4)
- Dip2c (disco interacting protein 2 homolog C)
- Fcmr (Fc fragment of IgM receptor)
- Tmem248 (transmembrane protein 248)
- Trabd2b (TraB domain containing 2B)
- Efna5 (ephrin A5)
- Stk26 (serine/threonine kinase 26)
- Catsper3 (cation channel, sperm associated 3)
